# Innate lymphoid cell, Spinal cord

Organism: Homo sapiens
Source: CellMarker 2.0
Tissue: Spinal cord
Condition: normal

Marker genes (5):
- CCR6 (C-C motif chemokine receptor 6): experiment (PMID 30260078)
- CXCR4 (C-X-C motif chemokine receptor 4): experiment (PMID 30260078)
- GATA3 (GATA binding protein 3): experiment (PMID 30260078)
- CXCR3 (C-X-C motif chemokine receptor 3): experiment (PMID 30260078)
- CXCR5 (C-X-C motif chemokine receptor 5): experiment (PMID 30260078)

Cell Ontology: CL:0001065
Papers: Expansion of Interleukin-22- and Granulocyte-Macrophage Colony-Stimulating Factor-Expressing, but Not Interleukin-17A-Expressing, Group 5 Innate Lymphoid Cells in the Inflamed Joints of Patients With Spondyloarthritis. Arthritis & rheumatology (Hoboken, N.J.) 2019 (PMID 30260078)
